ZNF600 (zinc finger protein 600)
Homo sapiens, ChEA3 tissue library, lung

Content: genes co-expressed with the factor in samples of this tissue

Co-expressed genes (300):
TXK, RBM48, POLR1H, SAMD3, IFITM1, PYHIN1, PSMB9, STAT4, TBCC, SKAP1, AOAH, KLRK1, RP4-742C19.12, KLRG1, DENND2D, CD247, PPP2R5C, ANKRD49, GNG2, CCDC12, RP11-572P18.1, FCMR, CD48, RHOH, NKG7,
MATK, ZNF564, ALG6, RINL, SP140, ABRACL, PTPN4, RP11-705C15.2, RP4-583P15.14, CST7, PATL2, CD96, LPXN, TRGC1, PTPN22, STK17A, FCRL3, ICAM3, RAC2, RRN3P2, SH2D1A, PRKCQ, ARHGAP25, FCRL6, SH2D2A,
PRF1, ZNF136, KLRF1, CD244, CCL4, TRAF3IP3, SCML4, TBX21, GZMH, IMP3, PYURF, RP11-23J18.1, GTF3A, TRGV5, ZNF816, ZAP70, IGFLR1, ARPC2, PTGDR, PSTPIP1, CRLF3, DUSP2, SASH3, TRGV7, PTPRC,
CLEC2D, DEF6, IL2RG, NLRC3, KLRC4, GAB3, METTL23, IKZF1, CXCR4, LIME1, GIMAP7, ARHGAP15, PTPN7, RASGRP1, GPR65, P2RY8, CTSW, PTGER2, RP11-217O12.1, ARRDC5, PARP8, APOBEC3G, ADGRG5, TRBC1, HERPUD2,
GVINP1, PRKCH, INPP5D, ISG20, ITGB7, LCK, PLAC8, CCDC126, CLEC2B, MCPH1, CD69, ABT1, PPP3CC, LY9, CDK2AP2, ZNF138, PVRIG, ITK, ACAP1, KLRD1, KLRC4-KLRK1, SS18L2, ANKRD44, CNBP, TRBC2,
CD53, SLAMF7, HCST, FGFBP2, LCP1, PSMB8, SIGLEC17P, STK4, MBP, PLAAT4, MCUB, TRGC2, SNX20, OXNAD1, IL27RA, DENND1C, THYN1, TANK, APBB1IP, GPR174, EVI2A, DHRS7, ZNF831, IL21R, ITGA4,
BCL11B, P2RY10, RASAL3, AP4B1, GIMAP1, GNLY, PTPRCAP, ITGAL, ZNF22, TMSB4XP4, KBTBD2, RP11-75L1.2, SGF29, RASSF1, GZMM, CDC26, PBDC1, MAP4K1, KLRC3, NXT1, SPCS2P4, PET100, AL078584.1, ARHGEF3, ARHGAP9,
IKZF3, IL16, NCR3, FGD3, CWF19L2, KLRC1, PPP2R2B, SELPLG, TMEM179B, NGDN, TRAPPC4, UBE2L6, CD2, C1orf56, ARAP2, RNF113A, PMS2P6, TMEM128, SLC25A53, TAP1, SLA, EOMES, RORA, TRAT1, RASSF5,
IL2RB, TBC1D10C, C9orf78, CYFIP2, TNFSF14, GIMAP4, GIMAP1-GIMAP5, SIDT1, FYN, ERVK3-1, AC005077.8, CYTIP, PSMB10, BTG1, PTPN2, TIGIT, RP11-564A8.4, RP11-693N9.2, CYB561D2, RCSD1, LEPROTL1, NCK1, LPAR2, GPR171, JAKMIP1,
STK17B, PIK3IP1, NCBP2AS2, SLC25A26, GZMB, S1PR4, TMEM229B, KLRB1, CCNH, CCDC28A, DUSP11, H3-3B, ZNF671, SERPINB4, KLHL28, IL12RB2, NHERF1, CORO1A, SLFN12L, NMUR1, RP11-621K7.1, LSP1, TAF7, AC013264.1, SEPTIN1,
RPL36AL, RASA2, ZNF394, ABI3, EXOSC1, CTB-133G6.1, AC092651.1, KLF12, CD8A, ARL4C, TRAC, NPRL2, SLC25A42, TAGAP, CMC1, PIM2, NFATC2, CKLF, AIP, RP11-792A8.1, TMIGD2, TMEM242, GABPB1, CD8B, CARINH,
SP4, ID2, MAT2B, CBLB, CDC42SE2, CX3CR1, CD58, CRTAM, RGS14, SIT1, ZNF80, CDC14A, MRPS6, RRN3P1, TMEM126B, ANAPC10, RNF125, SFT2D1, LIMD2, CD3E, RP11-345J4.5, TRGV8, XCL2, LAX1, SYTL3
